mitochondrion autophagosome adaptor activity
Nakaseomyces glabratus CBS 138, Gene Ontology annotations

The binding activity of a molecule that brings together a mitochondrial membrane and an autophagosome membrane during mitophagy.

Identifier: GO:0140580
Synonyms: mitophagy receptor
Parent terms: is a autophagosome-membrane adaptor activity
Aspect: molecular function
Evidence codes: IEA electronic annotation

Genes annotated directly (1):
- CAGL0D05148g: enables, IEA
